Organism: Sus scrofa
Source: Gene Ontology annotations
Aspect: molecular function
Evidence codes: IEA electronic annotation

Genes annotated directly (2):
- CYP2D6 (cytochrome P450 family 2 subfamily D member 6): enables, IEA
- CYP2E1 (cytochrome P450 family 2 subfamily E member 1): enables, IEA

GO term: fatty acid omega-1 hydroxylase activity
Catalysis of the reaction: an (omega-1)-ethyl fatty acid + O2 + reduced [NADPH--hemoprotein reductase] = an (omega-1)-hydroxy fatty acid + H+ + H2O + oxidized [NADPH--hemoprotein reductase].
Identifier: GO:0120502
Parent terms: is a oxidoreductase activity, acting on paired donors, with incorporation or reduction of molecular oxygen, reduced flavin or flavoprotein as one donor, and incorporation of one atom of oxygen
